# alcoholic psychosis

Organism: Homo sapiens
Source: Harmonizome dataset DISEASES Text-mining Gene-Disease Association Evidence Scores
Set type: disease
Association: gene-disease associations from automated text-mining of biomedical literature
Measurement: association by text-mining

Genes (8):
- RND1 (Rho family GTPase 1)
- SLC6A4 (solute carrier family 6 member 4)
- TKT (transketolase)
- DRD2 (dopamine receptor D2)
- NPS (neuropeptide S)
- GGT1 (gamma-glutamyltransferase 1)
- GOT1 (glutamic-oxaloacetic transaminase 1)
- GOT2 (glutamic-oxaloacetic transaminase 2)
